Organism: Homo sapiens
Source: Harmonizome dataset Pathway Commons Protein-Protein Interactions
Set type: interacting protein
Association: protein-protein associations from low-throughput or high-throughput protein-protein interaction data
Measurement: association by data aggregation

Genes (83):
- AIFM1 (apoptosis inducing factor mitochondria associated 1)
- ATP6V1E1 (ATPase H+ transporting V1 subunit E1)
- CALR (calreticulin)
- CALU (calumenin)
- CASC3 (CASC3 exon junction complex subunit)
- CFTR (CF transmembrane conductance regulator)
- CHAF1B (chromatin assembly factor 1 subunit B)
- CLGN (calmegin)
- COLGALT1 (collagen beta(1-O)galactosyltransferase 1)
- CSE1L (chromosome segregation 1 like)
- CSTB (cystatin B)
- DDX28 (DEAD-box helicase 28)
- DDX6 (DEAD-box helicase 6)
- DNAJA1 (DnaJ heat shock protein family (Hsp40) member A1)
- DNAJB1 (DnaJ heat shock protein family (Hsp40) member B1)
- DNAJB11 (DnaJ heat shock protein family (Hsp40) member B11)
- DNAJC3 (DnaJ heat shock protein family (Hsp40) member C3)
- EDEM3 (ER degradation enhancing alpha-mannosidase like protein 3)
- EFEMP1 (EGF-like fibulin extracellular matrix protein 1)
- EIF4A1 (eukaryotic translation initiation factor 4A1)
- ERP44 (endoplasmic reticulum protein 44)
- EVL (Enah/Vasp-like)
- FAM133B (family with sequence similarity 133 member B)
- FDFT1 (farnesyl-diphosphate farnesyltransferase 1)
- G3BP1 (G3BP stress granule assembly factor 1)
- G3BP2 (G3BP stress granule assembly factor 2)
- GPRASP2 (G protein-coupled receptor associated sorting protein 2)
- H3C2 (H3 clustered histone 2)
- HLA-A (major histocompatibility complex, class I, A)
- HNF4A (hepatocyte nuclear factor 4 alpha)
- HSP90B1 (heat shock protein 90 beta family member 1)
- HSPA13 (heat shock protein family A (Hsp70) member 13)
- HSPA1L (heat shock protein family A (Hsp70) member 1 like)
- HSPA5 (heat shock protein family A (Hsp70) member 5)
- HSPA6 (heat shock protein family A (Hsp70) member 6)
- HSPA7 (heat shock protein family A (Hsp70) member 7 (pseudogene))
- HSPD1 (heat shock protein family D (Hsp60) member 1)
- HSPH1 (heat shock protein family H (Hsp110) member 1)
- HYOU1 (hypoxia up-regulated 1)
- IPO7 (importin 7)
- ITGA4 (integrin subunit alpha 4)
- ITGB2 (integrin subunit beta 2)
- KPNB1 (karyopherin subunit beta 1)
- LDLR (low density lipoprotein receptor)
- LMNA (lamin A/C)
- LSM12 (LSM12 homolog)
- MAGT1 (magnesium transporter 1)
- MCAT (malonyl-CoA-acyl carrier protein transacylase)
- MCRIP2 (MAPK regulated corepressor interacting protein 2)
- MMS19 (MMS19 cytosolic iron-sulfur assembly component)
- MOGS (mannosyl-oligosaccharide glucosidase)
- MRPS5 (mitochondrial ribosomal protein S5)
- NHERF2 (NHERF family PDZ scaffold protein 2)
- NRF1 (nuclear respiratory factor 1)
- PDIA5 (protein disulfide isomerase family A member 5)
- PPP2R1A (protein phosphatase 2 scaffold subunit Aalpha)
- PSMD2 (proteasome 26S subunit ubiquitin receptor, non-ATPase 2)
- RCN1 (reticulocalbin 1)
- RCN2 (reticulocalbin 2)
- RNF126 (ring finger protein 126)
- S100A7 (S100 calcium binding protein A7)
- S100A9 (S100 calcium binding protein A9)
- SDF2 (stromal cell derived factor 2)
- SDF2L1 (stromal cell derived factor 2 like 1)
- SDF4 (stromal cell derived factor 4)
- SEC61A1 (SEC61 translocon subunit alpha 1)
- SEH1L (SEH1 like nucleoporin)
- SERPINH1 (serpin family H member 1)
- SLC12A4 (solute carrier family 12 member 4)
- SNX4 (sorting nexin 4)
- SPTLC1 (serine palmitoyltransferase long chain base subunit 1)
- SQOR (sulfide quinone oxidoreductase)
- SRSF1 (serine and arginine rich splicing factor 1)
- SUMF2 (sulfatase modifying factor 2)
- TAB2 (TGF-beta activated kinase 1 (MAP3K7) binding protein 2)
- TFG (trafficking from ER to golgi regulator)
- TOR1A (torsin family 1 member A)
- TOR1AIP2 (torsin 1A interacting protein 2)
- TXNDC5 (thioredoxin domain containing 5)
- UBC (ubiquitin C)
- UBE3A (ubiquitin protein ligase E3A)
- XPO1 (exportin 1)
- ZMPSTE24 (zinc metallopeptidase STE24)

Gene list: TMEM43
transmembrane protein 43. This gene belongs to the TMEM43 family. Defects in this gene are the cause of familial arrhythmogenic right ventricular dysplasia type 5 (ARVD5), also known as arrhythmogenic right ventricular cardiomyopathy type 5 (ARVC5). Arrhythmogenic right ventricular dysplasia is an inherited disorder, often involving both ventricles, and is characterized by ventricular tachycardia, heart failure, sudden cardiac death, and fibrofatty replacement of cardiomyocytes. This gene contains a response element for PPAR gamma (an adipogenic transcription factor), which may explain the fibrofatty replacement of the myocardium, a characteristic pathological finding in ARVC. [provided by RefSeq, Oct 2008] (NCBI Entrez Gene Database, 79188)
Link: http://www.ncbi.nlm.nih.gov/gene/79188
